# ZNF66 (zinc finger protein 66)

Organism: Homo sapiens
Source: ChEA3 tissue library, other lower GI
Content: genes co-expressed with the factor in samples of this tissue

Co-expressed genes (300):
RGS17, CHMP1B2P, SPICE1, MMS22L, ZNF559, INTU, SLC25A30, XRCC2, MTHFD2L, TRDMT1, C8orf34, HOOK3, NXNL2, ELP2, ZNF431, ESCO1, PGBD2, ZNF737, BBIP1, TSEN2, BDP1, AL356053.1, ZNF43, TXK, RGR,
PHIP, ZNF826P, SLFN12L, CYP46A1, POU5F2, ZNF37A, MCPH1, ZNF225, RNF180, ZNF493, NOX4, CFAP69, ZNF568, LCLAT1, LHFPL5, GABRB3, MTAP, C4BPB, ZNF678, CEP97, KATNAL2, CCDC171, HSPBAP1, HELQ, SCAF11,
TMC2, CD160, ZNF264, TPRXL, SRD5A1, TECRL, MYNN, ZNF680, KIAA1958, ANKRD26, CCDC66, AP3B2, QTRT2, FGF13, NPFFR1, ZDHHC15, CFL1P1, ZNF670-ZNF695, ICE2, ZNF197, AC000367.1, AC063976.7, USP8, RP11-749H20.3, GGNBP1,
SHPRH, WFDC11, DTWD2, ZPBP2, SERPINA10, MYLK3, SPATA6L, DYNAP, DELEC1, ASB4, PIAS2, PIGB, CHRM5, TEX35, BMP2KL, ZNF611, ZNF891, KCNV1, BAZ2B, LECT2, PTCD2, RP11-484L7.2, CCDC125, RUFY2, MTREX,
SOX5, ZNF333, ANGEL2, TRAPPC3L, CACNB4, FZD3, FAM169A, TAS2R64P, CEP135, PLEKHA5, TBC1D32, RP11-203I2.2, ZNF100, CPLANE1, ZNF675, EFHC1, ZNF714, CEP83, CEP57L1, PPM1K, OR11A1, NAA15, DBT, ZNF93, ZNF562,
LRRC49, HAUS3, PUS7L, ZSCAN30, KLRD1, EXOG, CLN5, GVQW1, TMEM68, CDKAL1, IQCF3, FRMD4B, RPS4XP5, PLCB1, TEX9, KCNMB3, AL023806.1, STK3, TRPS1, DDHD1, UGGT2, RP11-64D22.1, TRIM13, HACE1, AEBP2,
ATR, BNIP3P10, SENP7, ZNF480, MDM4, GNRHR2, FRRS1, MRPL42, HTRA4, AL596220.1, AGO3, TYW5, ZNF254, ZNF26, INTS6, ZNF292, CCDC30, FCRL5, ATXN3, CCDC169, ODF2L, EFCAB13, ZNF121, GPR137C, AP002962.1,
NOPCHAP1, CCDC90B, ALG10B, GCFC2, ATAD2B, ANKAR, ZNF257, PCDHB19P, CPN2, ZNF280D, TPH2, PCM1, ZNF268, RIF1, KRR1P1, LDHAL6CP, ZFYVE16, GOLGB1, CARF, TUT4, RAD51B, RP1-224A6.8, ZNF626, XIAP, ZNF736,
TRA2B, MLANA, N4BP2L2, CDH12P2, ZNF37BP, FBXO15, SUPT20H, RRN3P1, PTPN4, TOGARAM1, PAXIP1, HIBCH, TTC3P1, PLEKHA3, BRWD1, AC073052.1, FAM185BP, GRM6, RP11-453N18.1, RP11-75A9.3, ZBTB37, BNIP3P40, DCLRE1C, CAPS2, ZNF799,
RBM41, RP11-382A20.3, ZNF782, PFN1P2, PACRGL, TMEM237, RP11-568G11.4, ZNF451, GCSAML, CCDC144A, GTF2H2, RP11-673D15.7, ZNF471, BTBD8, KIAA0825, B3GAT1, ZBTB20, SCYL3, CSMD3, PHC3, ZCCHC4, HELB, RP11-536C10.3, SCAI, SPP2,
TAS2R15P, RUFY3, PPIP5K2, MDM2, SANBR, USP37, ZNF441, MRE11, CACUL1, ZNF235, SFT2D2, KDM5A, ANKRD36, CCDC122, NSD3, TDP1, ZYG11B, TAS2R30, ARID4B, SEC22A, ZNF141, TVP23C, ACTR6, RP11-157K17.5, RP3-415N12.1,
DNM1L, ALG11, ATAD5, RICTOR, SHOC1, CYB5R4, ZNF546, TIGD1, ZFP30, ZNF638, CCDC144CP, ZMYM2, ATRX, ZC3HAV1L, TET2, TUBGCP5, MAGI2, ZRANB3, ADAM32, GEN1, VENTX, AP000866.1, NKTR, TEX10, SPRY3
